Organism: Homo sapiens
Source: TISSUES (Jensen lab), knowledge channel; confidence from 1 to 5
Aspect: BrendaTissueOBO

Genes annotated directly (3):
- CAD (carbamoyl-phosphate synthetase 2, aspartate transcarbamylase, and dihydroorotase): confidence 4, UniProtKB-RC
- SERPINF1 (serpin family F member 1): confidence 4, UniProtKB-RC
- SFRP1 (secreted frizzled related protein 1): confidence 4, UniProtKB-RC

Term: lung cell line
Identifier: BTO:0000353
Child terms with annotated genes: lung fibroblast cell line (3)
